# acetylcholine metabolic pathway

Organism: Homo sapiens
Source: Rat Genome Database Pathway Ontology annotations
Evidence codes: ISO sequence orthology

Those metabolic reactions involved in the synthesis, utilization and/or degradation of acetylcholine - an ester of choline and acetic acid that acts as a neurotransmitter in both the peripheral nervous system and the central nervous system.

Genes annotated directly (2):
- CHAT (choline O-acetyltransferase): ISO PMID:126256
- ACHE (acetylcholinesterase (Yt blood group)): ISO PMID:126256; ISO PMID:334962

Identifier: PW:0000408
Parent terms: is a choline metabolic pathway; is a amine neurotransmitter metabolic pathway
